Organism: Rattus norvegicus
Source: Gene Ontology annotations
Aspect: molecular function
Evidence codes: IEA electronic annotation; ISO sequence orthology

Genes annotated directly (3):
- Osbpl8 (oxysterol binding protein-like 8): enables, IEA; ISO
- Prelid3b (PRELI domain containing 3B): enables, IEA; ISO
- Osbpl5 (oxysterol binding protein-like 5): enables, IEA; ISO

Further genes annotated to more specific terms (4):
Osbpl10, Osbpl11, Osbpl6, Osbpl9

GO term: phosphatidylserine transfer activity
Removes phosphatidylserine from the outer leaflet of a donor membrane, transports it through the aqueous phase while protected in a hydrophobic pocket, and brings it to the outer leaflet of an acceptor membrane.
Identifier: GO:0140343
Parent terms: is a phospholipid transfer activity
Child terms with annotated genes: phosphatidylserine-phosphatidylinositol-4-phosphate exchange activity (6)
